# WAIST CIRCUMFERENCE

Organism: Homo sapiens
Source: Enrichr library GWAS Catalog 2025
Set type: genes mapped to variants associated with a trait
Resource: https://www.ebi.ac.uk/gwas

Genes (169):
ACTN4, ADAMTSL3, ADCY9, AGBL4, ALDH1L1, ALKAL2, ANKS1B, ARAP1, ARHGAP26, ASZ1, ATP2A1, ATP2A2, ATP2C1, ATXN10, ATXN2L, AXIN1, BABAM2, BCDIN3D, BCKDK, BCL11B, BDNF, BLTP3A, CABLES1, CADM1, CADM2,
CADPS2, CAPN2, CBLB, CCDC34, CCND2, CDH12, CEP120, CHD6, CNTNAP2, CYP17A1, DAB1, DCP2, DENND1A, DGKQ, DISC1, DMD, DNAJB4, DNAJB6, ETV5, FAIM2, FAM178B, FAM222A, FANCL, FHIT, FOXO3,
FTO, GBE1, GCLC, GDAP1, GIPR, GNPDA2, GPR139, GPR61, GPRC5B, GRM1, HAPLN1, HLF, HOXB1, HOXC4, HOXC6, HSD17B12, IGF2BP1, IL1RAP, IL33R, IL36R, IPO9, IQCK, IRS1, KCNE4, KLHL36,
LCOR, LDB2, LHX2, LINGO2, LRFN2, MAP2K5, MAP3K1, MAPK3, MC4R, MIER3, MINDY3, MSRA, NAV1, NAV2, NEBL, NEGR1, NELL2, NRXN3, OLFM4, OVCH2, OVOL1, PADI3, PCED1B, PCSK1, PDXDC1,
PIBF1, PKHD1, POC5, PPARG, PPM1H, PPP1R1A, PPP1R9A, PPP2R3A, PREX1, PRKD1, PRMT6, PRRC2A, PTBP2, PTPRK, PURG, QPCTL, RASGEF1B, RBM19, RIBC2, RIT2, RMC1, RNF185, RNF5, RPS6KA2, RSPO3,
SATB2, SBK1, SEC16B, SEMA3A, SETBP1, SH2B1, SIAH1, SLC22A2, SLC39A13, SPAG16, SPDL1, SQOR, STARD10, STIM1, STX1B, STXBP6, SUPT20HL1, SYT3, TAB1, TAOK2, TBC1D9, TCF7L2, TEX11, TFAP2B, TIAM1,
TMEM108, TMEM18, TOMM40, TREML2, TRIM66, TRIO, TSC22D2, TSN, TYW1B, UNC13C, WDR72, WWP2, ZBTB38, ZC3H4, ZFP64, ZGPAT, ZMAT4, ZMIZ1, ZNF771
